regulation of short-term neuronal synaptic plasticity (GO:0048172)
Homo sapiens, miEAA, GO Annotations indirect mature

microRNAs (352):
hsa-miR-764, hsa-miR-193a-3p, hsa-miR-6736-3p, hsa-miR-4691-5p, hsa-miR-4531, hsa-miR-5698, hsa-miR-6502-5p, hsa-miR-4516, hsa-miR-6787-3p, hsa-miR-1228-5p, hsa-miR-377-3p, hsa-miR-6865-3p, hsa-miR-3665, hsa-miR-8083, hsa-miR-3914, hsa-miR-3122, hsa-miR-7113-3p, hsa-miR-508-5p, hsa-miR-6728-5p, hsa-miR-6864-3p, hsa-miR-4759, hsa-miR-5011-5p, hsa-miR-602, hsa-miR-532-3p, hsa-miR-584-3p,
hsa-miR-6749-3p, hsa-miR-7111-5p, hsa-miR-4695-5p, hsa-miR-197-3p, hsa-miR-6790-3p, hsa-miR-5587-5p, hsa-miR-548t-3p, hsa-miR-6826-3p, hsa-miR-3175, hsa-miR-374b-5p, hsa-miR-423-5p, hsa-miR-4657, hsa-miR-1976, hsa-miR-539-5p, hsa-miR-5571-5p, hsa-miR-1270, hsa-miR-1287-5p, hsa-miR-4261, hsa-miR-6134, hsa-miR-150-5p, hsa-miR-4791, hsa-miR-548ae-5p, hsa-miR-193b-3p, hsa-miR-3135b, hsa-miR-660-3p,
hsa-miR-665, hsa-miR-374a-5p, hsa-miR-1303, hsa-miR-620, hsa-miR-6887-3p, hsa-miR-7106-5p, hsa-miR-873-5p, hsa-miR-6795-3p, hsa-miR-548k, hsa-miR-4778-3p, hsa-miR-454-5p, hsa-miR-6731-5p, hsa-miR-3187-5p, hsa-miR-6791-3p, hsa-miR-211-5p, hsa-miR-2116-5p, hsa-miR-3145-3p, hsa-miR-5192, hsa-miR-4756-3p, hsa-miR-7111-3p, hsa-miR-3919, hsa-miR-3928-3p, hsa-miR-3187-3p, hsa-miR-6881-3p, hsa-miR-5001-3p,
hsa-miR-548j-5p, hsa-miR-769-3p, hsa-miR-548b-5p, hsa-miR-204-5p, hsa-miR-6083, hsa-miR-1285-5p, hsa-miR-4722-5p, hsa-miR-6883-5p, hsa-miR-6847-3p, hsa-miR-4644, hsa-miR-5002-5p, hsa-miR-129-5p, hsa-miR-3169, hsa-miR-192-5p, hsa-miR-3184-5p, hsa-miR-653-3p, hsa-miR-6515-3p, hsa-miR-3689d, hsa-miR-215-5p, hsa-miR-130b-5p, hsa-miR-6738-3p, hsa-miR-1915-5p, hsa-miR-5584-3p, hsa-miR-5193, hsa-miR-1908-5p,
hsa-miR-548as-5p, hsa-miR-6875-3p, hsa-miR-3124-3p, hsa-miR-455-3p, hsa-miR-497-3p, hsa-miR-548o-3p, hsa-miR-5692b, hsa-miR-548ap-3p, hsa-miR-6764-5p, hsa-miR-6129, hsa-miR-4772-3p, hsa-miR-6731-3p, hsa-miR-6777-5p, hsa-miR-5089-5p, hsa-miR-766-5p, hsa-miR-7156-3p, hsa-miR-502-5p, hsa-miR-22-5p, hsa-miR-4708-5p, hsa-miR-6739-3p, hsa-miR-26a-1-3p, hsa-miR-369-3p, hsa-miR-6741-3p, hsa-miR-6890-3p, hsa-miR-4695-3p,
hsa-miR-4727-5p, hsa-miR-148a-5p, hsa-miR-617, hsa-miR-133b, hsa-miR-4469, hsa-miR-5680, hsa-miR-483-3p, hsa-miR-4462, hsa-miR-6879-3p, hsa-miR-8085, hsa-miR-4713-5p, hsa-miR-190a-3p, hsa-miR-2116-3p, hsa-miR-4474-5p, hsa-miR-6835-5p, hsa-miR-3675-5p, hsa-miR-548bb-5p, hsa-miR-3183, hsa-miR-6841-3p, hsa-miR-4524b-3p, hsa-miR-4677-5p, hsa-miR-192-3p, hsa-miR-4306, hsa-miR-873-3p, hsa-miR-486-3p,
hsa-miR-4769-3p, hsa-miR-548am-5p, hsa-miR-5187-3p, hsa-miR-6817-5p, hsa-miR-892c-5p, hsa-miR-6792-3p, hsa-miR-6499-3p, hsa-miR-4789-5p, hsa-miR-6851-5p, hsa-miR-6763-5p, hsa-miR-663a, hsa-miR-30a-5p, hsa-miR-7110-5p, hsa-miR-7847-3p, hsa-miR-548h-5p, hsa-miR-6892-3p, hsa-miR-1304-3p, hsa-miR-185-5p, hsa-miR-551b-5p, hsa-miR-6883-3p, hsa-miR-4723-3p, hsa-miR-26b-5p, hsa-miR-6821-3p, hsa-miR-769-5p, hsa-miR-658,
hsa-miR-6127, hsa-miR-92a-2-5p, hsa-miR-216a-5p, hsa-miR-4779, hsa-miR-559, hsa-miR-2276-5p, hsa-miR-3652, hsa-miR-6780a-3p, hsa-miR-1301-5p, hsa-miR-6797-5p, hsa-miR-3190-5p, hsa-miR-6816-5p, hsa-miR-450b-3p, hsa-miR-5693, hsa-miR-3929, hsa-miR-26a-2-3p, hsa-miR-4279, hsa-miR-6872-3p, hsa-miR-548ay-5p, hsa-miR-8054, hsa-miR-526b-5p, hsa-miR-6727-3p, hsa-miR-3925-5p, hsa-miR-3150a-3p, hsa-miR-4510,
hsa-miR-548ab, hsa-miR-506-5p, hsa-miR-6077, hsa-miR-378g, hsa-miR-5196-5p, hsa-miR-6516-3p, hsa-miR-6860, hsa-miR-4313, hsa-miR-4726-3p, hsa-miR-6733-5p, hsa-miR-4789-3p, hsa-miR-149-3p, hsa-miR-1277-5p, hsa-miR-205-5p, hsa-miR-6800-3p, hsa-miR-6842-5p, hsa-miR-4529-5p, hsa-miR-513b-3p, hsa-miR-4273, hsa-miR-548aa, hsa-miR-548a-5p, hsa-miR-3605-5p, hsa-miR-887-5p, hsa-miR-3123, hsa-miR-6752-5p,
hsa-miR-548o-5p, hsa-miR-302d-5p, hsa-miR-6844, hsa-miR-4486, hsa-miR-548au-5p, hsa-miR-1286, hsa-miR-548ad-5p, hsa-miR-4716-5p, hsa-miR-6825-5p, hsa-miR-6505-5p, hsa-miR-4287, hsa-miR-548l, hsa-miR-5703, hsa-miR-548d-5p, hsa-miR-6803-5p, hsa-miR-3145-5p, hsa-miR-4537, hsa-miR-25-5p, hsa-miR-642a-5p, hsa-miR-6785-5p, hsa-miR-9500, hsa-miR-194-3p, hsa-miR-1249-5p, hsa-miR-6889-5p, hsa-miR-1343-5p,
hsa-miR-6832-3p, hsa-miR-4723-5p, hsa-miR-2278, hsa-miR-4728-5p, hsa-miR-9-5p, hsa-miR-302b-5p, hsa-miR-4430, hsa-miR-1298-5p, hsa-miR-6783-5p, hsa-miR-552-3p, hsa-miR-4722-3p, hsa-miR-548ap-5p, hsa-miR-548ar-5p, hsa-miR-491-5p, hsa-miR-335-5p, hsa-miR-7153-3p, hsa-miR-5692c, hsa-miR-612, hsa-miR-4685-3p, hsa-miR-4786-5p, hsa-miR-8485, hsa-miR-122-5p, hsa-miR-6130, hsa-miR-1265, hsa-miR-377-5p,
hsa-miR-656-3p, hsa-miR-6734-3p, hsa-miR-3672, hsa-miR-3201, hsa-miR-939-5p, hsa-miR-6739-5p, hsa-miR-153-5p, hsa-miR-1250-3p, hsa-miR-6727-5p, hsa-miR-3680-5p, hsa-miR-3196, hsa-miR-548w, hsa-miR-6513-5p, hsa-miR-6840-3p, hsa-miR-548y, hsa-miR-548c-5p, hsa-miR-6747-3p, hsa-miR-6516-5p, hsa-miR-548aq-5p, hsa-miR-3153, hsa-miR-3117-3p, hsa-miR-6133, hsa-miR-186-5p, hsa-miR-1911-3p, hsa-miR-3120-3p,
hsa-miR-133a-3p, hsa-miR-4314, hsa-miR-4499, hsa-miR-4683, hsa-miR-5189-5p, hsa-miR-1206, hsa-miR-498-5p, hsa-miR-4496, hsa-miR-544a, hsa-miR-410-3p, hsa-miR-6086, hsa-miR-4478, hsa-miR-1301-3p, hsa-miR-6787-5p, hsa-miR-4434, hsa-miR-8084, hsa-miR-545-3p, hsa-miR-504-3p, hsa-miR-4747-5p, hsa-miR-877-3p, hsa-miR-4764-5p, hsa-miR-8055, hsa-miR-6867-3p, hsa-miR-6870-5p, hsa-miR-5197-5p,
hsa-miR-3913-5p, hsa-miR-1272, hsa-miR-4491, hsa-miR-1915-3p, hsa-miR-450a-1-3p, hsa-miR-3180, hsa-miR-4494, hsa-miR-3662, hsa-miR-124-3p, hsa-miR-6829-3p, hsa-miR-7-5p, hsa-miR-6760-5p, hsa-miR-7156-5p, hsa-miR-6769b-3p, hsa-miR-1285-3p, hsa-miR-6890-5p, hsa-miR-7110-3p, hsa-miR-499b-5p, hsa-miR-1323, hsa-miR-4277, hsa-miR-3180-3p, hsa-miR-548i, hsa-miR-548av-5p, hsa-miR-5582-5p, hsa-miR-510-3p,
hsa-miR-6751-5p, hsa-miR-548ak
